Organism: Homo sapiens
Source: DGIdb

Targets (20):
- GABRA1 (gamma-aminobutyric acid type A receptor subunit alpha1): positive modulator; ChEMBL, TEND, TdgClinicalTrial
- GABRA2 (gamma-aminobutyric acid type A receptor subunit alpha2): positive modulator; ChEMBL, TEND, TdgClinicalTrial
- GABRA3 (gamma-aminobutyric acid type A receptor subunit alpha3): positive modulator; ChEMBL, TEND, TdgClinicalTrial
- GABRA4 (gamma-aminobutyric acid type A receptor subunit alpha4): positive modulator; ChEMBL
- GABRA5 (gamma-aminobutyric acid type A receptor subunit alpha5): positive modulator; ChEMBL, TEND, TdgClinicalTrial
- GABRA6 (gamma-aminobutyric acid type A receptor subunit alpha6): positive modulator; ChEMBL
- GABRB1 (gamma-aminobutyric acid type A receptor subunit beta1): positive modulator; ChEMBL, TEND, TdgClinicalTrial
- GABRB2 (gamma-aminobutyric acid type A receptor subunit beta2): positive modulator; ChEMBL
- GABRB3 (gamma-aminobutyric acid type A receptor subunit beta3): positive modulator; ChEMBL, TEND, TdgClinicalTrial
- GABRD (gamma-aminobutyric acid type A receptor subunit delta): positive modulator; ChEMBL, TEND, TdgClinicalTrial
- GABRE (gamma-aminobutyric acid type A receptor subunit epsilon): positive modulator; ChEMBL, TEND, TdgClinicalTrial
- GABRG1 (gamma-aminobutyric acid type A receptor subunit gamma1): positive modulator; ChEMBL, TEND, TdgClinicalTrial
- GABRG2 (gamma-aminobutyric acid type A receptor subunit gamma2): positive modulator; ChEMBL, TEND, TdgClinicalTrial
- GABRG3 (gamma-aminobutyric acid type A receptor subunit gamma3): positive modulator; ChEMBL, TEND, TdgClinicalTrial
- GABRP (gamma-aminobutyric acid type A receptor subunit pi): positive modulator; ChEMBL, TEND, TdgClinicalTrial
- GABRQ (gamma-aminobutyric acid type A receptor subunit theta): positive modulator; ChEMBL
- GABRR1 (gamma-aminobutyric acid type A receptor subunit rho1): TEND, TdgClinicalTrial
- GABRR2 (gamma-aminobutyric acid type A receptor subunit rho2): TEND, TdgClinicalTrial
- GABRR3 (gamma-aminobutyric acid type A receptor subunit rho3): TEND, TdgClinicalTrial
- TSPO (translocator protein): TTD

Compound: QUAZEPAM
